Transferase unspecific (TF)
Therapeutic Target Database, successful target



Drugs by highest clinical status
Approved: Ademetionine (modulator)
Discontinued in Phase 2: Lomeguatrib (inhibitor)
Terminated: BCX-25 (modulator)
